Organism: Homo sapiens
Source: Enrichr
Each entry lists gene signatures transcribed from tables of published papers.

CDK7, TRAF5, TRAF1, CDK2, BCL2, GAPDH, MUM1 (19373655-Table3)
CCL20, C4BPA, PTGS2 (12845669-Table2)
CD74, HLA-DMB, HLA-DRA, HLA-DPA1, HLA-DQB1, HLA-DPB1, HLA-DMA, HLA-DQA1 (16081686-SuppTable3)
AC011479.3, MME, ACSL1, CCNG2 (15790403-Table2)
ABCC5, ABCA12, ABCA1 (16752223-Table4)
CA4, GKN2, TOP2A, FAM107A, AGER (20421987-TableS3)
BRAP, USPL1, CYLD, MEX3C, MAP1LC3B, MUL1, ELOC, UBA1 (18722011-SuppTable2d)
ADAM10, ICAM1 (18722011-SuppTable2c)
CLDN7, DSP, LAD1, CDH1, KRT7, KCNK1, LTBP2, EFNA5 (19395651-TableS2a)
FCGRT, CD74, MST1, VIM, HLA-DRA, HLA-DQB1, HLA-DPB1, AIF1 (15500010-table3)
UGT1A10, STAC, PER1, ENC1, PLPP3, SGK1 (15679045-Table1)
FAM111B, UBE2R2, DEPDC1, DTL, ZNF385B (19455244-Table1)
SRP19, NNT, EPAS1, PTPN12, CSK, PGD (11237719-Table1a)
FIBP, IGF2R, CDK11B, FLOT1, COPE (12970448-Table1b)
KIRREL1, NAP1L2 (16467079-Table2b)
AHI1, SLCO2B1, GBP11, MT2A, ETS1, HSPA1B, PRKG1 (15860665-Table2)
LDHB, PPP2R1B, IMPDH2, EWSR1, RPL27, GPCPD1 (11895757-Table3)
ADSS1, E2F3, CLU (17150101-TableS1d)
FGFBP1, RAD18, SFRP1 (17150101-TableS1f)
CASP8AP2, TNKS, IGFBP3, FN1, PRKDC (14871800-SuppTable2)
IGFBP2, IGFBP3, IGF1, IGF2 (17635002-SuppTable2)
RAB5C, MFN2, FCMR, WASF1, HIPK2, RASGRP2, PI4K2B (18987656-Figure2)
SMAD3, SOX4, CD79A, FUS, RAB5C, BSG, LRP8 (18987656-Figure1)
CDKN2A, CDKN2B, PARP1, TOP2A, ASNS, BCL2, NR3C1, ABCC1 (20303590-Table1)
PIAS4, RIPOR1, CDC42EP2, PLEKHA4, RHOD (16380157-Table2a)
IFT20, TNFAIP1, TMEM97, VMA12 (20158880-Table3)
IFT20, POLDIP2, TMEM97, VMA12 (20158880-Table2)
HSP90AA1, CCNB1, PSMC2, PSMD1, HNRNPC, SKP1 (12890387-Table1)
BECN1, RAD51AP1, RBBP4, ALDOB (14966907-table3)
IRF1, IRF2, C4BPB, IL6ST, DHFR (11134302-SuppTable2)
CASP8, MBNL2, DIABLO, CASP10, BCL2 (19120899-Table2b)
CREB3L4, MME, BDNF, EBF3, ST3GAL6, CSK, KMO, JAK1 (19120899-Table2a)
LOC685953, F9, GSS, SRD5A1, GCLM (15753138-Table1)
PRKCD, TFG, CDK19, MAPK6, CAMKK2 (18722011-SuppTable2h)
RTN1, PDE2A, RAB5B, VAV1 (18722011-SuppTable2g)
IL1A, LYN, TLE1, BCL2, GAB1, BTK, CCR7 (15501956-Table4)
CRP, FGB, NNMT, SERPINA1, IFITM1, CXCL8, CXCR4 (17012836-Table4)
FAF1, IRAK1, IGF1, TNFSF13B, PAWR (15501956-Table6)
INHBA (15744745-Table1a)
LRRC19, DNAJC6, PF4V1 (15744745-Table1b)

Collection: GeneSigDB
